Set: GOMF_AMINOACYLASE_ACTIVITY
Species: Homo sapiens
Database: MSigDB 2026.2.Hs, GO molecular function
Description: aminoacylase activity
Exact source: GO:0004046

Members (7):
- ACY1 (aminoacylase 1)
- ACY3 (aminoacylase 3)
- CAT (catalase)
- DARS1 (aspartyl-tRNA synthetase 1)
- FAAH (fatty acid amide hydrolase)
- PM20D1 (peptidase M20 domain containing 1)
- PTER (phosphotriesterase related)
